Organism: Mus musculus
Source: miEAA, miRTarBase mature

microRNAs (1):
mmu-miR-124-3p

microRNA set: Dlx2
